ZNF181 (zinc finger protein 181)
Homo sapiens, ChEA3 tissue library, urinary

Content: genes co-expressed with the factor in samples of this tissue

Co-expressed genes (300):
ZNF594, DPY19L3, ZNF227, ZNF260, ZFP30, ZNF780B, ZNF45, ZNF221, ZFYVE16, ZNF224, DOP1A, ZDHHC17, ZNF776, ZNF155, ZNF112, ETNK1, ZNF529, ALG10B, ZNF420, PTAR1, RIF1, ZNF510, ZNF226, CREBZF, PHF3,
MLH3, ZNF772, ZNF507, PCM1, ZNF711, PANK3, TOGARAM1, PGGT1B, DICER1, SKIC3, MED23, ZNF607, FZD3, PHIP, SESN3, C2CD5, PPP1R9A, MRPS30, SMAD4, ATG2B, NHLRC2, TUBE1, ZSCAN26, FBXL4, ZNF75D,
ZNF12, ARB2A, SENP6, KIAA1586, EPHA7, CPLANE1, ZNF33A, PIK3C3, ZNF180, KRR1, COX11, NHLRC3, YTHDC2, ZNF84, MTX3, USP45, AQR, TASOR2, ZMYM2, TRMT11, NR2C1, RAB11FIP2, SCAF11, PRP4K, ALMS1,
ICE2, SLC25A46, IBTK, ZNF780A, RBAK, FBXL21P, REV3L, ZNF790, STX7, CASD1, ZNF543, ZFP62, PRPF39, MIER3, FAT3, ZNF146, ZNF770, POLI, BBS10, CEP162, PCMTD2, ZNF248, MANEA, ABCA5, CSRNP3,
DZIP1, DCP2, ZNF235, MGA, ZFP14, RP11-673D15.9, SMCHD1, CEP290, UTP14C, TAS2R64P, XPO4, APPBP2, HELZ, MON2, TRDMT1, SMAD5, DMTF1, RANBP2, AC005307.3, ZNF449, ZNF138, ERI2, AGGF1, ZBED5, KBTBD7,
MTMR7, ZFP28, MCM9, ERCC6L2, APC, ZNF518B, ZBTB10, CRBN, FANCM, CMTR2, STXBP4, CHD1, NAALAD2, AP5M1, CEP83, RGPD6, TIA1, SYNE2, ZBTB37, SF3B1, ZNF573, ZNF254, CEP295, CCDC144BP, GPR151,
ZNF417, CEP350, AKAP11, BCLAF1, THOC1, KLHL15, PEX1, ZNF461, ZNF678, ZNF546, C5orf24, ZNF680, ZNF189, TAS2R15P, AP000866.1, RTTN, ZNF214, ADGRV1, PIK3C2A, ADAM22, RFX6, EPM2AIP1, PPM1A, ZNF252P, PPIP5K2,
ZFX, PCNX1, USP32P2, OSBPL8, ZNF223, CCNT1, ZNF354C, ZSCAN23, TMEM106B, MPDZ, ANKRD26, ATAD1, N4BP2, ZNF268, GCFC2, ZNF616, TBX18, FAM135A, FAN1, TRIP11, ZNF234, SLF2, ZNF704, DPY19L2P1, FAM169A,
HCFC2, DMXL1, BMI1, MTERF2, MARCHF7, BPTF, TENT2, FNDC3A, CUL5, ADD3, ZNF451, MARCHF6, SLC39A9, KLF12, RLIM, GOPC, ZNF10, TMED8, VWDE, TXNDC16, ZYG11B, NUP58, ZNF544, RP11-160A9.3, SNX13,
ZNF283, PYGO1, RICTOR, G2E3, ZNF614, CEP57L1, ZNF577, ZNF658, MFSD8, PCDH9, ZNF567, ZNF644, SUPT20H, SMAD9, NAA16, TNPO1, ZSCAN12, LONRF2, ADAMTS20, ATP8A1, TMTC3, WDR36, BRCA2, PIKFYVE, TPP2,
CEP192, LEMD3, SLC25A36, ATF7IP, ARL5B, CENPC, ZNF441, TRAPPC13, GPR22, CAND1, MAP3K7, TRMT5, ZNF207, MDN1, BIVM, UFL1, ZKSCAN8, WASHC4, ZNF460, URI1, CDC40, ZDHHC21, ZNF225, MYH10, QRSL1,
PTCD3, PUS7L, ETAA1, ZNF300, TMEM167A, ZNF81, ANKRD49, FAM8A1, RP11-403E24.1, MYO9A, GPR135, PRKD3, SMARCAD1, KBTBD6, TTC21B, MATR3, CHIC1, LIFR, TARBP1, SLF1, PHF20L1, ARHGAP20, ZNF641, ZNF605, NSD1
